PKN2 (protein kinase N2)
Homo sapiens, KEA3, STRING library

Content: functional partners from STRING

Associated proteins (1129):
A1BG-AS1 AAK1 ABL1 ACAA1 ACAD11 ACBD3 ACD ACER3 ACTA1 ACTA2 ACTB ACTC1 ACTG1 ACTG2 ACTN1 ACTN2 ACTN3 ACTN4 ACVR2A ADAM11 ADAMTS17 ADCK2 ADGRL4 ADSS2 AFG2A
AFG2B AGAP2 AHSA1 AIF1 AIF1L AIP AJUBA AKAP13 AKT1 AKT3 ALX4 ANK1 ANK2 ANK3 ANKAR ANKDD1A ANKDD1B ANKEF1 ANKFN1 ANKLE1 ANKRD44 ANKRD53 ANKRD60 ANKRD61 ANKRD65
ANKS1A ANKS1B ANO3 ANP32A ANXA2 AP1G1 AP1G2 AP2A1 AP2A2 AP2M1 AP4E1 APAF1 APPL1 AR ARF1 ARF3 ARF4 ARF5 ARF6 ARHGAP11A ARHGAP11B ARHGAP19 ARHGAP28 ARHGAP29 ARHGAP35
ARHGAP36 ARHGAP45 ARHGAP6 ARHGDIA ARHGEF1 ARHGEF11 ARHGEF12 ARHGEF15 ARHGEF16 ARHGEF18 ARHGEF19 ARHGEF2 ARHGEF26 ARHGEF28 ARHGEF3 ARHGEF35 ARHGEF37 ARHGEF38 ARHGEF4 ARHGEF5 ARHGEF9 ARL1 ARL10 ARL11 ARL13B
ARL14 ARL15 ARL16 ARL17A ARL17B ARL3 ARL4A ARL4C ARL4D ARL5A ARL5B ARL5C ARL6 ARL8A ARL8B ARL9 ASB7 ASH1L ATAD2 ATAD2B ATF7 ATG4C ATG4D ATP2A2 ATR
ATRX BAZ1A BCL2L11 BDP1 BHLHE41 BMP2K BMPER BOLA2 BOLA2B BRCA1 BRSK2 BRWD1 BTF3 BUB3 C6orf58 CABP1 CABP2 CABP4 CABP5 CABP7 CALB1 CALB2 CALM1 CALM2 CALM3
CALML3 CALML4 CALML5 CALML6 CALN1 CAMLG CAPZB CARTPT CASP1 CASP3 CASP9 CATSPER3 CCDC186 CCNA2 CCNB1 CCNB2 CCNB3 CCNE1 CCNG1 CCNG2 CCNI CCNI2 CCNL2 CCNO CCNP
CCNQ CCNT2 CCT6A CDC20 CDC25B CDC25C CDC37 CDC37L1 CDC42 CDC42BPA CDC42BPB CDC5L CDH1 CDK10 CDK11A CDK11B CDK18 CDKAL1 CDKN2A CDKN2B CDKN2C CEP350 CETN1 CETN2 CETN3
CFAP20 CHCHD7 CHD1 CHD6 CHD8 CHD9 CHKA CHKB CHN1 CHN2 CHP1 CHP2 CHUK CIB1 CIB2 CIB3 CIB4 CIT CLIP1 CLXN CNOT6 CNOT6L CNOT8 COA7 COCH
CORO1A CPLANE2 CREB1 CRELD2 CRIM1 CRYAB CSNK1A1 CSNK1A1L CSNK1D CSNK1E CSNK1G1 CSNK1G2 CSNK1G3 CSNK2B CTDNEP1 CTDSP1 CTDSP2 CTDSPL CTDSPL2 CTPS1 CTPS2 CTTN CUL1 CUL5 DAAM1
DAAM2 DAB2IP DARS1 DBF4B DBR1 DCXR DDAH1 DDOST DDX17 DDX46 DDX5 DDX60L DEF8 DEFA1 DELE1 DFFB DHCR24 DIAPH1 DIAPH3 DIRAS1 DIRAS2 DIRAS3 DIS3 DIS3L DIS3L2
DMXL1 DMXL2 DNAJB14 DNAJC27 DNAJC6 DNER DNMBP DPEP3 DPYS DRC8 DUSP1 DUSP10 DUSP12 DUSP13B DUSP15 DUSP16 DUSP19 DUSP2 DUSP22 DUSP26 DUSP29 DUSP3 DUSP4 DUSP5 DUSP6
DUSP7 DUSP8 DYRK1A DYRK2 DZIP3 EEA1 EEF1E1 EFCAB11 EFCAB13 EFCAB3 EFCAB6 EFCAB7 EFCAB9 EIF4E EIF4EBP1 EIF5A EIF5A2 EIF5AL1 ENO1 ENO2 ENO3 ENO4 EPM2A EPRS1 EPS15
EPS15L1 ERAS ERBIN ERCC2 ERCC3 ESX1 ETNK1 ETNK2 EXOC3 EXOC3L1 EXOC3L2 EXOC3L4 EXOC6B EXOSC10 EXT2 EZH2 FA2H FAM162A FAM241A FASLG FBLIM1 FBXL20 FBXO11 FBXW2 FBXW7
FCER1G FCGBP FGD1 FGD2 FGD3 FGD4 FHDC1 FHL1 FHL2 FHL3 FHL5 FLOT1 FMN1 FMN2 FMNL1 FOXO1 FOXO3 FPGS FRAS1 FRMPD2 FSCB FTO FYN G3BP1 GAB2
GAK GANAB GANC GAPDH GATA4 GBP3 GBP4 GBP5 GBP6 GBP7 GEM GMIP GNB1 GNB2 GNB3 GNB4 GNB5 GOPC GORAB GPBP1 GPN2 GPR37L1 GPR88 GRB2 GRID2IP
GSK3B GTF2B GTF2F2 GUCA1A GUCA1B GUCA1C H2BC11 H2BC12 H2BC12L H3-7 HACE1 HADH HADHB HAVCR2 HDAC5 HELZ2 HHEX HIPK3 HLTF HMCN1 HMCN2 HPCA HPCAL1 HPCAL4 HRAS
HSD11B1 HSF1 HSF2 HSF4 HSFX1 HSFX2 HSP90AA1 HSP90AB1 HSP90B1 HSPA9 HTT HUNK IGF1 IGF1R IGF2BP2 IGHV4-38-2 IGSF21 IGSF3 IKBKB ILKAP INF2 INS IP6K1 IP6K2 IP6K3
IPMK IQGAP1 IQSEC3 IRAK3 IREB2 ITPKB ITSN1 ITSN2 JADE1 JMJD1C KBTBD8 KCNIP1 KCNIP2 KCNIP3 KCNIP4 KCP KDM3B KHDC1 KIF11 KIF24 KIF5B KRAS KREMEN1 KREMEN2 KTN1
KYAT3 LAMP1 LATS1 LCORL LDB3 LIMCH1 LIMD1 LIMK1 LIMK2 LIMS1 LIMS2 LIMS3 LIMS4 LLGL2 LMCD1 LMO7 LPIN1 LPIN2 LPIN3 LPP LPXN LRBA LRCH4 LRGUK LRIG3
LRP2BP LRRK1 LRRK2 LRRN1 LRSAM1 LSM2 LSM3 LSM4 LSM6 LSM7 LTF LTN1 LYPD4 MAGT1 MAN1A1 MAP2K1 MAP2K2 MAP2K4 MAP2K5 MAP2K7 MAP3K1 MAP3K11 MAP3K14 MAP3K19 MAP3K2
MAP3K21 MAP3K3 MAPK1 MAPK10 MAPK11 MAPK12 MAPK13 MAPK14 MAPK15 MAPK3 MAPK4 MAPK6 MAPK7 MAPK8 MAPK9 MAPKAP1 MAPKAPK2 MAPKAPK5 MARCHF11 MARK2 MARK3 MARS1 MDN1 MEF2A MEF2C
MEF2D MEFV MELK MFSD8 MGAT4A MIB1 MIB2 MICU2 MIER3 MKNK1 MLST8 MON2 MRAS MRPS7 MTF2 MTOR MUC5AC MUC5B MUC6 MVK MXD1 MXD3 MYC MYH1 MYH10
MYL1 MYL10 MYL11 MYL12A MYL12B MYL2 MYL3 MYL4 MYL5 MYL6 MYL6B MYL7 MYL9 MYO9A MYO9B MYSM1 NADK NALCN NASP NBEA NBEAL1 NBEAL2 NCALD NCK1 NCK2
NCKAP1 NCOA2 NCS1 NDP NEDD1 NEFM NEK6 NET1 NFKB1 NFKBIA NFKBIB NGEF NIM1K NIPBL NLK NLN NLRC4 NLRP3 NMD3 NOS3 NPC1 NRAS NRBP2 NSF NUCLEOLIN
NUMB NUP85 NUP98 OCM OCM2 ORC4 OTOG OTOGL PAAF1 PABPC1 PABPC1L PABPC1L2A PABPC1L2B PABPC3 PABPC4 PABPC4L PABPC5 PAK1 PAK2 PAK3 PAK4 PAK5 PANK4 PASK PC
PCDH1 PDE6B PDK1 PDK2 PDLIM1 PDLIM2 PDLIM3 PDLIM4 PDLIM5 PDLIM7 PDP1 PDP2 PDPK1 PDS5B PEAK1 PELP1 PFN1 PGA3 PGA4 PGA5 PGAP2 PHF20L1 PHF21A PHIP PHLPP1
PHLPP2 PI3 PI4KA PI4KB PIAS2 PIDD1 PIGG PIGT PIK3C2A PIK3C2B PIK3C2G PIK3C3 PIK3CA PIK3CB PIK3CD PIK3CG PIKFYVE PIM1 PIM2 PIM3 PIP4K2A PIP4K2B PIP4K2C PIP5K1A PIP5K1B
PIP5K1C PIP5KL1 PISD PITPNA PITPNB PITPNC1 PITPNM1 PITPNM2 PITPNM3 PKMYT1 PKN1 PKN3 PLCB1 PLCB2 PLCB3 PLCB4 PLCD1 PLCD3 PLCD4 PLCE1 PLCG1 PLCG2 PLCH1 PLCH2 PLCL1
PLCL2 PLCZ1 PLD1 PLD2 PLEK PLEKHA2 PLEKHG5 PLEKHG6 PLEKHG7 PLEKHM1 PLIN2 PLSCR1 PLSCR2 PLSCR3 PNPO POLB POLR2A POLR2F POLR2G POTEE POTEF POTEI POTEJ PP2D1 PPARG
PPEF1 PPEF2 PPIAL4G PPIG PPM1A PPM1B PPM1D PPM1E PPM1F PPM1G PPM1K PPM1L PPM1N PPP1CA PPP1CB PPP1CC PPP1R12A PPP1R14A PPP1R2 PPP1R7 PPP2CA PPP2CB PPP2R1A PPP2R1B PPP2R2A
PPP2R2B PPP2R2C PPP2R2D PPP3CA PPP3CB PPP3CC PPP3R1 PPP3R2 PPP4C PPP5C PPP5D1P PPP6C PPTC7 PREX1 PREX2 PRICKLE1 PRICKLE2 PRICKLE3 PRICKLE4 PRKAA1 PRKAA2 PRKAB1 PRKAB2 PRKAR1A PRKCI
PRKCZ PRKDC PRM3 PROK1 PROKR1 PROKR2 PRPF40A PRR3 PSMA3 PSMA5 PTEN PTPA PTPN13 PUM2 PVALB PXK PXN RAB11A RAB11B RAB11FIP5 RAB12 RAB14 RAB25 RAB2A RAB2B
RAB39A RAB39B RAB42 RAB4A RAB4B RAB5A RABL2A RABL2B RAC1 RAC2 RAC3 RACGAP1 RACK1 RAD23A RAD54B RAD54L2 RALA RALB RANBP2 RANBP3 RANBP9 RAP1A RAP1B RAP2A RAP2B
RAP2C RASAL2 RASD1 RASD2 RASGEF1A RASGRF2 RASL10A RASL10B RASL11A RASL11B RASL12 RC3H2 RCVRN REM1 REM2 RERG RERGL REXO4 RHBDL3 RHEB RHEBL1 RHOA RHOB RHOBTB1 RHOBTB2
RHOBTB3 RHOC RHOD RHOF RHOG RHOH RHOJ RHOQ RHOT1 RHOT2 RHOU RHOV RICTOR RIPK1 RIPK4 RIPOR1 RIT1 RIT2 RNASEL RND1 RND2 RND3 RNF114 RNF19A RNF31
RNF5 RO60 ROCK1 ROCK2 RPE RPLP0 RPN1 RPN2 RPS5 RPS6 RPS6KA1 RPS6KA3 RPS6KB1 RPS6KB2 RPTOR RRAD RRAS RRAS2 RUFY1 S100A8 SACM1L SCAF11 SCEL SCGN SDR16C5
SEC13 SEL1L SEL1L2 SEL1L3 SEPTIN7 SERPINA4 SERPINB6 SERPINB7 SETD1A SETD2 SETD3 SF3B1 SFN SGK1 SGK2 SGK3 SGPL1 SH3PXD2A SH3PXD2B SHANK1 SHANK2 SIRT4 SKIC8 SKP1 SLC1A4
SLC1A5 SLC25A16 SLC25A28 SLC25A37 SLC26A8 SLC30A8 SLC38A2 SLC38A6 SLK SMARCA2 SMARCA4 SMARCA5 SMARCAD1 SMC5 SMCHD1 SMG1 SMOX SMPD1 SNW1 SNX13 SNX25 SORBS2 SOS1 SOS2 SPATA13
SPATA21 SPG11 SPOPL SQSTM1 SRC SRF SRPK1 SRPRA SSH1 SSH2 SSH3 ST6GAL1 ST8SIA2 ST8SIA4 STAG2 STAT4 STK11 STK26 STK38L STK40 STT3A STT3B STXBP1 STXBP2 STYX
STYXL1 STYXL2 SULT1C2 SULT1C3 SUPT16H SYNGAP1 SYNPO2 SYNPO2L SYNRG TAB1 TAOK1 TBC1D4 TECTA TES TESC TESK2 TF TGFB1I1 TGFBR2 THBS1 THBS2 THEM4 TIAL1 TIAM1 TIAM2
TIRAP TMEM39A TMEM87B TMPO TMTC3 TNF TNFAIP2 TNFRSF4 TNKS TNKS2 TNNC1 TNNC2 TOP2A TOP2B TOP3A TPK1 TRAF6 TRAF7 TRAP1 TRAPPC8 TRIB1 TRIB2 TRIB3 TRIM14 TRIM23
TRIM33 TRIP6 TRPM7 TRRAP TSC2 TSSK1B TSSK2 TSSK3 TSSK4 TSSK6 TTBK1 TTBK2 TUSC3 TXNDC15 UBASH3B UBE2A UBE2G2 UBE2R2 UBLCP1 UBQLN1 UBR1 UBR2 UBR5 UNC79 UNK
UPF2 USB1 USP10 USP32 USP9X VAPB VCL VCP VDAC1 VEGFA VIT VPS33B VPS45 VRK1 VRK2 VRK3 VSNL1 VWCE VWF WAC WASHC4 WDR31 WDR5 WEE1 WEE2
WSCD1 WSCD2 WTIP XAB2 XPO1 XPO5 XPOT XRN1 YES1 YTHDF3 YWHAB YWHAE YWHAG YWHAH YWHAQ YWHAZ ZAN ZBTB44 ZNF12 ZNF143 ZNF148 ZNF185 ZNF507 ZNF532 ZNF687
ZNF785 ZNHIT6 ZXDA ZYX
